Set: Human rhinovirus B5 1D
Species: Homo sapiens
Database: Enrichr library Virus-Host PPI P-HIPSTer 2020
Set type: human proteins that interact, or are predicted to interact, with a virus or viral protein
Resource: http://phipster.org/

Genes (43):
- GRB2 (growth factor receptor bound protein 2)
- LILRB2 (leukocyte immunoglobulin like receptor B2)
- EP300 (EP300 lysine acetyltransferase)
- ARHGEF4 (Rho guanine nucleotide exchange factor 4)
- YWHAB (tyrosine 3-monooxygenase/tryptophan 5-monooxygenase activation protein beta)
- BRCA1 (BRCA1 DNA repair associated)
- BAG3 (BAG cochaperone 3)
- CD4 (CD4 molecule)
- YWHAE (tyrosine 3-monooxygenase/tryptophan 5-monooxygenase activation protein epsilon)
- EVL (Enah/Vasp-like)
- FASLG (Fas ligand)
- SRPK2 (SRSF protein kinase 2)
- DIAPH1 (diaphanous related formin 1)
- YWHAH (tyrosine 3-monooxygenase/tryptophan 5-monooxygenase activation protein eta)
- ICAM1 (intercellular adhesion molecule 1)
- YWHAQ (tyrosine 3-monooxygenase/tryptophan 5-monooxygenase activation protein theta)
- KIR3DS1 (killer cell immunoglobulin like receptor, three Ig domains and short cytoplasmic tail 1)
- CSNK2A1 (casein kinase 2 alpha 1)
- SUMO1 (small ubiquitin like modifier 1)
- ELAVL1 (ELAV like RNA binding protein 1)
- B2M (beta-2-microglobulin)
- SCN2B (sodium voltage-gated channel beta subunit 2)
- ICOS (inducible T cell costimulator)
- EZR (ezrin)
- CD8B (CD8 subunit beta)
- STAT1 (signal transducer and activator of transcription 1)
- TIMD4 (T cell immunoglobulin and mucin domain containing 4)
- SRC (SRC proto-oncogene, non-receptor tyrosine kinase)
- FN1 (fibronectin 1)
- CD8A (CD8 subunit alpha)
- NPM1 (nucleophosmin 1)
- CD101 (CD101 molecule)
- CTNNB1 (catenin beta 1)
- HAPLN1 (hyaluronan and proteoglycan link protein 1)
- LILRB1 (leukocyte immunoglobulin like receptor B1)
- SFN (stratifin)
- VARS1 (valyl-tRNA synthetase 1)
- VSTM2B (V-set and transmembrane domain containing 2B)
- YWHAZ (tyrosine 3-monooxygenase/tryptophan 5-monooxygenase activation protein zeta)
- ATM (ATM serine/threonine kinase)
- YWHAG (tyrosine 3-monooxygenase/tryptophan 5-monooxygenase activation protein gamma)
- VCAM1 (vascular cell adhesion molecule 1)
- STAT3 (signal transducer and activator of transcription 3)
